GOBP_POSITIVE_REGULATION_OF_INFLAMMATORY_RESPONSE_TO_ANTIGENIC_STIMULUS
Homo sapiens, MSigDB 2026.2.Hs, GO biological process

positive regulation of inflammatory response to antigenic stimulus

Exact source: GO:0002863

Members (7):
- BTK (Bruton tyrosine kinase)
- CCR7 (C-C motif chemokine receptor 7)
- CD81 (CD81 molecule)
- HLA-E (major histocompatibility complex, class I, E)
- KARS1 (lysyl-tRNA synthetase 1)
- PARK7 (Parkinsonism associated deglycase)
- ZP3 (zona pellucida glycoprotein 3)
